Organism: Homo sapiens
Source: MSigDB 2026.2.Hs, GO biological process

Members (6):
PLD3 PLD4 PRKN RAB7A RILP SNX3

Gene set: GOBP_INTRALUMENAL_VESICLE_FORMATION
intralumenal vesicle formation
Exact source: GO:0070676
